# NCI-H2110

Organism: Homo sapiens
Source: Enrichr library DepMap CRISPR GeneDependency CellLines 2023
Set type: genes whose CRISPR knockout reduces the fitness of a cancer cell line
Resource: https://depmap.org/

Genes (305):
ADAMTSL4, ADAT3, ADGRE2, AIFM1, ALG10B, AMY2A, ANAPC13, AP1G1, ARHGAP11A, ARID2, ARID3B, ARPC2, ASPM, ATP2B1, ATP5MK, ATP6V0E1, ATXN10, AURKAIP1, B4GALT2, BAP1, BARHL2, BET1, BIRC6, BNIP3, BRCA1,
BRCA2, BTBD9, C9orf78, CAB39, CACNA1G, CAND1, CCL7, CCP110, CEACAM6, CEBPB, CEP170, CEP85, CEPT1, CERK, CFDP1, CIMAP3, CIRSR, CIT, CITED2, CKS2, CLCC1, CLDN19, CLK2, CMIP, CNOT2,
CNOT6L, CNOT9, COA5, COASY, COG2, COG4, COG7, COPS9, COQ2, CPAMD8, CS, CSH2, CTAGE9, CTDNEP1, CTXN1, CWC25, CXXC1, DAP, DDA1, DDB2, DEFB118, DEPDC1, DIAPH3, DNLZ, DTX2,
DUSP8, E2F1, E2F3, EDC4, EFNA3, EIF3L, EIF4E2, EIF5B, ENO1, ENSA, ENTREP3, EPOP, ERAL1, FAAP20, FKBP1A, FLII, FRG2B, GCSH, GGN, GGNBP2, GOLGA8N, GOLGA8R, GPI, GPR45, GPX8,
GRK2, H1-2, HAP1, HAPLN2, HCN2, HECTD1, HESX1, HEXIM1, HIGD2A, HJV, HK2, HNRNPA1, HNRNPA1L2, HOXC10, HOXC9, HSPA13, ICE2, IER3IP1, IGF1R, IMPDH2, INTS10, INTS15, IQGAP1, IRS2, ITGB5,
JMJD6, KCNH3, KCNJ9, KHDC4, KIF20B, KIF27, KLF16, KLF5, KMT5B, KRAS, KRT28, LCMT1, LEMD2, LENG1, LENG8, LMBR1L, LRRC14B, LSM14A, LST1, LUC7L2, LYRM2, MAP3K11, MAP3K7, MARCHF5, MARVELD3,
MED7, MIMS1, MKRN1, MOG, MRE11, MRM1, MYBL2, MYO9B, NAA35, NDUFA2, NDUFA6, NDUFA9, NDUFB4, NDUFB8, NDUFS2, NDUFV1, NFATC2IP, NONO, NPEPPS, NPHS1, NPM3, NSMCE1, NSMCE2, NSMCE4A, NSRP1,
NUDT16L1, NWD1, OR10A4, OR10H5, OR1D5, OR2C1, OR4K1, OR4N2, OR7G2, OR8A1, PALB2, PDE12, PEX1, PGBDF, PHOX2A, PIK3CA, PLAAT5, PPP4R3A, PRAMEF18, PRDM10, PRDX5, PRPF39, PRRC2A, PRUNE1, PTBP1,
PTDSS1, PTH2, PTTG1, PUM1, PYURF, RAB3GAP2, RAB6A, RAB7A, RAC3, RANBP1, RBM10, RBM12, RCN1, RDM1, REV3L, REXO2, RFC1, RGP1, RHPN1, RMND5A, RNF123, RNF168, RNF40, RPRD1B, RPRD2,
RRAGC, SCG5, SCYL1, SDHAF1, SELENOW, SEPTIN2, SETD2, SETD5, SGCE, SHC3, SHLD2, SIMC1, SLC25A5, SLC2A1, SLC38A2, SLC39A10, SLFNL1, SLIRP, SMIM3, SMIM7, SNRNP48, SRRM2, SSBP1, SSBP3, SSH1,
STAT3, STX4, SVBP, SWI5, TADA2A, TAF4, TAF6L, TCERG1, TFAP2C, THRAP3, TIPRL, TMCO6, TMEM11, TMEM167A, TMT1A, TMX2, TOX4, TPRKB, TRAF2, TRIM17, TRNAU1AP, TSC22D2, TSNAXIP1, UBA6, UBE2H,
UBE2K, UBE2Q1, UBE2V1, UBE2Z, UFC1, UNC45A, UNC50, UXS1, VOPP1, VPS16, VPS29, VPS4A, WARS2, WDR48, WDR73, XPR1, YEATS2, YIPF5, ZC3H13, ZDHHC11, ZFC3H1, ZMIZ1, ZMPSTE24, ZNF106, ZNF609,
ZNF638, ZNF687, ZRANB2, ZZEF1, ZZZ3
